Gene set: dab2
Species: Homo sapiens
Database: Harmonizome dataset GeneRIF Biological Term Annotations
Description: Dab, mitogen-responsive phosphoprotein, homolog 2 (Drosophila). This gene encodes a mitogen-responsive phosphoprotein. It is expressed in normal ovarian epithelial cells, but is down-regulated or absent from ovarian carcinoma cell lines, suggesting its role as a tumor suppressor. This protein binds to the SH3 domains of GRB2, an adaptor protein that couples tyrosine kinase receptors to SOS (a guanine nucleotide exchange factor for Ras), via its C-terminal proline-rich sequences, and may thus modulate growth factor/Ras pathways by competing with SOS for binding to GRB2. Alternatively spliced transcript variants encoding different isoforms have been found for this gene. [provided by RefSeq, Oct 2011] (NCBI Entrez Gene Database, 1601)
Set type: biological term
Association: gene-biological term associations from literature-supported statements describing functions of genes
Measurement: association by literature curation

Genes (32):
PTGS2, LDLRAP1, VEGFA, LDLR, NPC1L1, RARB, NUMB, MIR93, LMTK2, MYO6, MIR145, GIPC1, CXCL8, KLK3, SOD2, MIR187, SH3KBP1, DAB2, CLCN5, IL6, FGA, AKT1, CFTR, TNF, GPX3,
NR3C1, ITGB1, TGFB1, NAMPT, AKT2, FCHO2, LRP2
